Disease: adult Refsum disease
Species: Homo sapiens
Database: GenCC gene-disease validity submissions
Identifier: MONDO:0009958

Genes (2):
- PEX7 (peroxisomal biogenesis factor 7): supportive (autosomal recessive, Orphanet) PMID:20301527
- PHYH (phytanoyl-CoA 2-hydroxylase): definitive (autosomal recessive, Ambry Genetics); strong (autosomal recessive, Labcorp Genetics (formerly Invitae)) PMID:9326940 PMID:10767344; definitive (autosomal recessive, Laboratory for Molecular Medicine); supportive (autosomal recessive, Orphanet) PMID:20301527; 2 more
